# serotonin-gated cation-selective signaling pathway

Organism: Macaca mulatta
Source: Gene Ontology annotations
Aspect: biological process
Evidence codes: IBA biological aspect of ancestor; IEA electronic annotation

The series of molecular signals initiated by serotonin binding to a seratonin receptor on the surface of the target cell, followed by the movement of ions through a channel in the receptor complex. Ends with regulation of a downstream cellular process, e.g. transcription.

Genes annotated directly (5):
- A0A1D5QXE5: involved in, IBA; IEA
- HTR3A (5-hydroxytryptamine receptor 3A): involved in, IEA
- HTR3B (5-hydroxytryptamine receptor 3B): involved in, IEA
- HTR3C (5-hydroxytryptamine receptor 3C): involved in, IBA; IEA
- HTR3E (5-hydroxytryptamine receptor 3E): involved in, IBA; IEA

Identifier: GO:0140227
Synonyms: 5-HT-gated cation-selective signaling pathway; 5-HT-gated cation-selective signalling pathway; 5-hydroxytryptamine-gated cation-selective signaling pathway; 5-hydroxytryptamine-gated cation-selective signalling pathway; serotonin-gated cation-selective signalling pathway
Parent terms: is a serotonin receptor signaling pathway; is a ligand-gated ion channel signaling pathway
